developmental and epileptic encephalopathy 91
Danio rerio, Alliance of Genome Resources disease annotations

A developmental and epileptic encephalopathy characterized by onset of refractory multifocal seizures in the first weeks or years of life, delayed psychomotor development, poor or absent speech, and severe to profound intellectual disability that has material basis in heterozygous mutation in the PPP3CA gene on chromosome 4q24.

Identifier: DOID:0080472
Synonyms: DEE91; IECEE1; infantile or early childhood epileptic encephalopathy 1
Parent terms: is a autosomal dominant disease; is a developmental and epileptic encephalopathy
Evidence codes: IEA electronic annotation

Associated genes (2):
- ppp3cb (protein phosphatase 3, catalytic subunit, beta isozyme): implicated via orthology, IEA based on PPP3CA (Hsa)
- ppp3ca (protein phosphatase 3, catalytic subunit, alpha isozyme): implicated via orthology, IEA based on PPP3CA (Hsa)
